EVI5L (Homo sapiens): relations recorded in curated interaction databases

EVI5L interacts with A2M (BioGRID) [PMID 21163940]; ANKRD36 (BioGRID) [PMID 32296183]; AP1M1 (IntAct/BioGRID) [PMID 32296183]; BRD2 (BioGRID) [PMID 31753913]; BRD3 (BioGRID) [PMID 31753913]; C5AR1 (BioGRID) [PMID 33961781]; C5AR2 (IntAct/BioGRID) [PMID 28514442, 33961781]; CCDC185 (IntAct/BioGRID) [PMID 32296183]; CFTR (IntAct) [PMID 26618866]; CLEC2D (IntAct/BioGRID) [PMID 28514442, 33961781]; CXCR4 (BioGRID) [PMID 33961781]; EFNB3 (IntAct/BioGRID) [PMID 28514442, 33961781]; EVI5 (BioGRID) [PMID 33961781]; FAF2 (IntAct/BioGRID) [PMID 26186194, 28514442, 33961781]; FAXC (BioGRID) [PMID 33961781]; FIS1 (BioGRID) [PMID 33961781]; FZD10 (IntAct/BioGRID) [PMID 28514442, 33961781]; GAS8 (IntAct/BioGRID) [PMID 32296183]; GCGR (BioGRID) [PMID 33961781]; GPR17 (BioGRID) [PMID 33961781]; GPR45 (BioGRID) [PMID 33961781]; HCST (BioGRID) [PMID 33961781]; HNRNPL (BioGRID) [PMID 28611215]; ILVBL (BioGRID) [PMID 33961781]; KRT79 (IntAct/BioGRID) [PMID 32296183].
EVI5L interacts with LNX1 (IntAct/BioGRID) [PMID 32296183]; MAPT (IntAct) [PMID 35063084]; NPY2R (IntAct/BioGRID) [PMID 28514442, 33961781]; NUDT18 (IntAct/BioGRID) [PMID 16189514, 19060904]; OCIAD1 (BioGRID) [PMID 33961781]; P2RX2 (IntAct/BioGRID) [PMID 28514442, 33961781]; P2RY10 (BioGRID) [PMID 33961781]; P2RY6 (IntAct/BioGRID) [PMID 30833792]; P2RY8 (BioGRID) [PMID 33961781]; PRPF18 (IntAct/BioGRID) [PMID 32296183]; PSEN2 (BioGRID) [PMID 21163940]; PTGER3 (IntAct/BioGRID) [PMID 26186194, 28514442, 33961781]; PTH1R (IntAct/BioGRID) [PMID 26186194, 28514442]; RAB10 (BioGRID) [PMID 16923123]; RAB11A (IntAct/BioGRID) [PMID 26496610, 34079125]; RAB11B (BioGRID) [PMID 33961781]; RAB43 (BioGRID) [PMID 33961781]; RBM7 (IntAct/BioGRID) [PMID 32296183]; SEC62 (BioGRID) [PMID 33961781]; SIGLECL1 (IntAct/BioGRID) [PMID 28514442, 33961781]; SLC15A3 (IntAct/BioGRID) [PMID 30833792]; SLC18A1 (IntAct/BioGRID) [PMID 28514442, 33961781]; SOS2 (IntAct/BioGRID) [PMID 32203420]; SRPK2 (IntAct/BioGRID) [PMID 23602568]; SSR2 (BioGRID) [PMID 33961781].
EVI5L interacts with TBC1D21 (IntAct/BioGRID) [PMID 32296183]; TOP3B (BioGRID) [PMID 35748872]; TSPYL1 (IntAct/BioGRID) [PMID 28514442, 33961781]; UNC93B1 (IntAct/BioGRID) [PMID 30833792]; VIPR2 (IntAct/BioGRID) [PMID 28514442, 33961781]; XPO1 (BioGRID) [PMID 26673895]; ZNF648 (IntAct/BioGRID) [PMID 32296183].